# Increased upper to lower segment ratio

Organism: Homo sapiens
Source: Human Phenotype Ontology gene annotations

Elevated ratio between the upper and the lower segment of the body, where the lower segment is defined as the length between the top of pubic symphysis to floor, and the upper segment is defined as the top of head to top of pubic symphysis.

Genes with this phenotype in their diseases (2):
- FBN2 (fibrillin 2): congenital contractural arachnodactyly (OMIM:121050, 1/1)
- FGD1 (FYVE, RhoGEF and PH domain containing 1): Aarskog-Scott syndrome, X-linked (OMIM:305400)

Identifier: HP:0012774
Parent terms: is a Abnormal upper to lower segment ratio
